Organism: Mus musculus
Source: DoRothEA, low-confidence levels D and E
Confidence scale: A (highest, curated) to E (lowest, predicted from motifs or co-expression)

Confidence E, positive mode of regulation (144):
- BC035947 (cDNA sequence BC035947)
- Ccdc14 (coiled-coil domain containing 14)
- Smpd4 (sphingomyelin phosphodiesterase 4)
- Poln (DNA polymerase N)
- Strada (STE20-related kinase adaptor alpha)
- Krtcap2 (keratinocyte associated protein 2)
- Golgb1 (golgin B1)
- Vps52 (VPS52 GARP complex subunit)
- Pigg (phosphatidylinositol glycan anchor biosynthesis, class G)
- Mysm1 (myb-like, SWIRM and MPN domains 1)
- Zscan29 (zinc finger SCAN domains 29)
- Pcsk7 (proprotein convertase subtilisin/kexin type 7)
- Zfp595 (zinc finger protein 595)
- Vps13a (vacuolar protein sorting 13A)
- Sfswap (splicing factor SWAP)
- Ankzf1 (ankyrin repeat and zinc finger domain containing 1)
- Cep295 (centrosomal protein 295)
- Tnrc6a (trinucleotide repeat containing 6a)
- Zzef1 (zinc finger, ZZ-type with EF hand domain 1)
- Zfp953 (zinc finger protein 953)
- Naa40 (N(alpha)-acetyltransferase 40, NatD catalytic subunit)
- Mdc1 (mediator of DNA damage checkpoint 1)
- Zfp78 (zinc finger protein 78)
- Taf1c (TATA-box binding protein associated factor, RNA polymerase I, C)
- Lat (linker for activation of T cells)
- Arih2 (ariadne RBR E3 ubiquitin protein ligase 2)
- Wdr11 (WD repeat domain 11)
- Tyw5 (tRNA-yW synthesizing protein 5)
- Letmd1 (LETM1 domain containing 1)
- Ganc (glucosidase, alpha; neutral C)
- Secisbp2 (SECIS binding protein 2)
- Trim41 (tripartite motif-containing 41)
- Sf3b1 (splicing factor 3b, subunit 1)
- Htt (huntingtin)
- Mcm3ap (minichromosome maintenance complex component 3 associated protein)
- Zfp457 (zinc finger protein 457)
- Neurl4 (neuralized E3 ubiquitin protein ligase 4)
- Maskbp3 (multiple ankyrin repeats single KH domain binding protein 3)
- Ric3 (RIC3 acetylcholine receptor chaperone)
- Khnyn (KH and NYN domain containing)
- Zfp655 (zinc finger protein 655)
- Pikfyve (phosphoinositide kinase, FYVE type zinc finger containing)
- Mtcp1 (mature T cell proliferation 1)
- Golga1 (golgin A1)
- Crygs (crystallin, gamma S)
- Baz2a (bromodomain adjacent to zinc finger domain, 2A)
- Pom121 (nuclear pore membrane protein 121)
- Msh5 (mutS homolog 5)
- Dnhd1 (dynein heavy chain domain 1)
- Smarcc2 (SWI/SNF related BAF chromatin remodeling complex subunit C2)
- Kmt2d (lysine (K)-specific methyltransferase 2D)
- Alkbh6 (alkB homolog 6)
- Snx15 (sorting nexin 15)
- Zkscan8 (zinc finger with KRAB and SCAN domains 8)
- Klhl36 (kelch-like 36)
- Fus (fused in sarcoma)
- Szt2 (SZT2 subunit of KICSTOR complex)
- Leng8 (leukocyte receptor cluster (LRC) member 8)
- Dop1a (DOP1 leucine zipper like protein A)
- Crebzf (CREB/ATF bZIP transcription factor)
- Dmtf1l (cyclin D binding myb like transcription factor 1 like)
- Rbm28 (RNA binding motif protein 28)
- Edc4 (enhancer of mRNA decapping 4)
- Clk2 (CDC-like kinase 2)
- Zmiz2 (zinc finger, MIZ-type containing 2)
- Pex1 (peroxisomal biogenesis factor 1)
- Wdr90 (WD repeat domain 90)
- Wdr73 (WD repeat domain 73)
- Dmtf1 (cyclin D binding myb like transcription factor 1)
- Man2c1 (mannosidase, alpha, class 2C, member 1)
- Fan1 (FANCD2/FANCI-associated nuclease 1)
- Ttc32 (tetratricopeptide repeat domain 32)
- Spns1 (SPNS lysolipid transporter 1, lysophospholipid)
- Vcf2 (VCP nuclear cofactor family member 2)
- Ciao1 (cytosolic iron-sulfur protein assembly 1)
- Mdn1 (midasin AAA ATPase 1)
- Mc1r (melanocortin 1 receptor)
- Sugp2 (SURP and G patch domain containing 2)
- Sepsecs (Sep (O-phosphoserine) tRNA:Sec (selenocysteine) tRNA synthase)
- Anapc2 (anaphase promoting complex subunit 2)
- Fam47e (family with sequence similarity 47, member E)
- Masp2 (MBL associated serine protease 2)
- Ccnl2 (cyclin L2)
- Mta1 (metastasis associated 1)
- Cul9 (cullin 9)
- Wdr19 (WD repeat domain 19)
- Rnpc3 (RNA-binding region (RNP1, RRM) containing 3)
- Bbs1 (Bardet-Biedl syndrome 1)
- Zranb2 (zinc finger, RAN-binding domain containing 2)
- Hps4 (HPS4, biogenesis of lysosomal organelles complex 3 subunit 2)
- Nr2c2 (nuclear receptor subfamily 2, group C, member 2)
- Ltb4r2 (leukotriene B4 receptor 2)
- Inca1 (inhibitor of CDK, cyclin A1 interacting protein 1)
- Zfp7 (zinc finger protein 7)
- Atg2b (autophagy related 2B)
- Prpf40b (pre-mRNA processing factor 40B)
- Pla2g4b (phospholipase A2, group IVB (cytosolic))
- Kmt2b (lysine (K)-specific methyltransferase 2B)
- Cpsf7 (cleavage and polyadenylation specific factor 7)
- Nktr (natural killer tumor recognition sequence)
- Tsc1 (TSC complex subunit 1)
- Stx16 (syntaxin 16)
- Uvssa (UV stimulated scaffold protein A)
- Stag3 (STAG3 cohesin complex component)
- Mapre3 (microtubule-associated protein, RP/EB family, member 3)
- Dcaf8 (DDB1 and CUL4 associated factor 8)
- Rpain (RPA interacting protein)
- Ccdc57 (coiled-coil domain containing 57)
- Slc9a8 (solute carrier family 9 (sodium/hydrogen exchanger), member 8)
- Hectd4 (HECT domain E3 ubiquitin protein ligase 4)
- Dnah1 (dynein, axonemal, heavy chain 1)
- Fbxo9 (F-box protein 9)
- Atosa (atos homolog A)
- Lmln (leishmanolysin-like (metallopeptidase M8 family))
- Rbm33 (RNA binding motif protein 33)
- Ankrd11 (ankyrin repeat domain 11)
- Tubgcp6 (tubulin, gamma complex component 6)
- Zfp738 (zinc finger protein 738)
- Gigyf1 (GRB10 interacting GYF protein 1)
- Lhx4 (LIM homeobox protein 4)
- Dcst1 (DC-STAMP domain containing 1)
- Phf7 (PHD finger protein 7)
- BC017158
- Cflar (CASP8 and FADD-like apoptosis regulator)
- Btaf1 (B-TFIID TATA-box binding protein associated factor 1)
- Rtel1 (regulator of telomere elongation helicase 1)
- Tssk4 (testis-specific serine kinase 4)
- Gon4l (gon-4 like)
- Gdf9 (growth differentiation factor 9)
- Arfgap1 (ARF GTPase activating protein 1)
- Coa5 (cytochrome C oxidase assembly factor 5)
- Dhx38 (DEAH-box helicase 38)
- Tecta (tectorin alpha)
- Srsf11 (serine and arginine-rich splicing factor 11)
- Ikzf4 (IKAROS family zinc finger 4)
- Ppil2 (peptidylprolyl isomerase (cyclophilin)-like 2)
- Atr (ataxia telangiectasia and Rad3 related)
- Zfp397 (zinc finger protein 397)
- Msto1 (misato 1, mitochondrial distribution and morphology regulator)
- Ankhd1 (ankyrin repeat and KH domain containing 1)
- Sarm1 (sterile alpha and HEAT/Armadillo motif containing 1)
- Ddx39b (DEAD box helicase 39b)
- Zfp112 (zinc finger protein 112)
- Setdb1 (SET domain, bifurcated 1)

Transcription factor: Zfp612 (zinc finger protein 612)
